Set: clp1
Organism: Homo sapiens
Source: Harmonizome dataset GeneRIF Biological Term Annotations
Set type: biological term
Association: gene-biological term associations from literature-supported statements describing functions of genes
Measurement: association by literature curation
cleavage and polyadenylation factor I subunit 1. This gene encodes a member of the Clp1 family. The encoded protein is a multifunctional kinase which is a component of the tRNA splicing endonuclease complex and a component of the pre-mRNA cleavage complex II. This protein is implicated in tRNA, mRNA, and siRNA maturation. Mutations in this gene are associated with pontocerebellar hypoplasia type 10 (PCH10). Alternatively splice transcript variants encoding different isoforms have been found for this gene. [provided by RefSeq, Sep 2014] (NCBI Entrez Gene Database, 10978)

Genes (2):
CLP1, COLEC12
